# blastula

Organism: Homo sapiens
Source: TISSUES (Jensen lab), knowledge channel; confidence from 1 to 5
Aspect: BrendaTissueOBO

The usually spherical structure produced by cleavage of a zygote, consisting of a single layer of cells (blastoderm) surrounding a fluid-filled cavity (blastocoele).

Genes annotated directly: confidence 4, UniProtKB-RC (4):
RPLP1, GMEB1, DCTN5, CSF1

Identifier: BTO:0000128
Child terms with annotated genes: trophoblast (4)
